Organism: Homo sapiens
Source: DGIdb

Targets (4):
- OPRD1 (opioid receptor delta 1): agonist; GuideToPharmacology
- OPRK1 (opioid receptor kappa 1): agonist; GuideToPharmacology
- OPRL1 (opioid related nociceptin receptor 1): agonist; GuideToPharmacology
- OPRM1 (opioid receptor mu 1): agonist; GuideToPharmacology

Compound: SCH221510
